Organism: Homo sapiens
Source: miEAA, miRTarBase mature

microRNAs (20):
hsa-miR-297, hsa-miR-6810-3p, hsa-miR-769-5p, hsa-miR-5011-5p, hsa-miR-567, hsa-miR-223-5p, hsa-miR-190a-3p, hsa-miR-331-3p, hsa-miR-4695-5p, hsa-miR-4779, hsa-miR-6867-5p, hsa-miR-3185, hsa-miR-6801-3p, hsa-miR-6729-3p, hsa-miR-5571-3p, hsa-miR-4266, hsa-miR-6507-5p, hsa-miR-3924, hsa-miR-4307, hsa-miR-511-3p

microRNA set: NELL2
